GFB-12630
Homo sapiens, Probes & Drugs

Targets (11):
- CCNA2 (cyclin A2): biochemical pActivity 6.52
- CCND3 (cyclin D3): biochemical pActivity 6.9
- CCNH (cyclin H): biochemical pActivity 7.11
- CCNT1 (cyclin T1): biochemical pActivity 6.81
- CDK2 (cyclin dependent kinase 2): biochemical pActivity 6.52
- CDK5 (cyclin dependent kinase 5): inhibitor; biochemical pActivity 8.49; cellular pActivity 8.92
- CDK5R1 (cyclin dependent kinase 5 regulatory subunit 1): biochemical pActivity 8.49; cellular pActivity 8.92
- CDK6 (cyclin dependent kinase 6): biochemical pActivity 6.9
- CDK7 (cyclin dependent kinase 7): biochemical pActivity 7.11
- CDK9 (cyclin dependent kinase 9): biochemical pActivity 6.81
- MNAT1 (MNAT1 component of CDK activating kinase): biochemical pActivity 7.11
